Set: cellular modified amino acid catabolic process
Species: Homo sapiens
Database: Harmonizome dataset GO Biological Process Annotations 2023
Description: The chemical reactions and pathways resulting in the breakdown of compounds derived from amino acids, organic acids containing one or more amino substituents. (Gene Ontology, GO_0042219)
Link: http://amigo.geneontology.org/amigo/term/GO_0042219
Set type: biological process
Association: gene-biological process associations from curated gene annotations
Measurement: association by literature curation

Genes (14):
ALDH4A1, GGACT, ABHD12, HOGA1, PCYOX1, CBS, ABHD12B, SARDH, GOT2, PRODH, CDO1, AGXT, ABHD16B, ABHD16A
